Relations of Homo sapiens MCEE in curated interaction databases, through Pathway Commons

MCEE interacts with AGTRAP (IntAct/BioGRID) [PMID 25416956, 25910212, 31515488, 32296183]; APP (BioGRID) [PMID 21832049]; CD81 (IntAct/BioGRID) [PMID 32296183]; CLUH (BioGRID) [PMID 33961781]; CMTM5 (IntAct/BioGRID) [PMID 25416956, 25910212, 31515488, 32296183]; DBT (BioGRID) [PMID 33961781]; HNF4A (BIND) [PMID 14988562]; RPS10 (BioGRID) [PMID 33961781]; STX8 (IntAct/BioGRID) [PMID 32296183]; ZNF732 (BioGRID) [PMID 33961781].